Organism: Homo sapiens
Source: Harmonizome dataset Pathway Commons Protein-Protein Interactions
Set type: interacting protein
Association: protein-protein associations from low-throughput or high-throughput protein-protein interaction data
Measurement: association by data aggregation

Genes (467):
ABR, ACAP2, ACOT11, ACTN4, ADAM10, ADRM1, AGK, AHNAK, AIDA, AKT1S1, ANKRD11, ANXA1, ANXA11, ANXA2, ANXA3, ANXA4, ANXA5, ANXA6, ANXA7, ANXA9, AP1G1, AP1M2, AP2A1, AP2B1, AP3D1,
ARAP1, ARCN1, ARF1, ARF4, ARHGAP35, ARHGAP8, ARHGEF10L, ARL1, ARL2, ARL6IP1, ARL8A, ASAH1, ASPSCR1, ATG5, ATG7, ATM, ATP6V0C, ATP6V0D1, ATP6V1A, ATP6V1B2, ATP6V1C1, ATP6V1C2, ATP6V1D, ATP6V1E1, ATP6V1G1,
ATP6V1H, BAZ1A, BAZ1B, BCAP29, BCAP31, BCCIP, BET1, BIN1, BLOC1S5, BLOC1S6, CAB39, CACYBP, CADPS2, CALR, CANX, CASK, CCDC50, CCND1, CDC42, CDC42BPB, CDC5L, CDIPT, CDK1, CDK4, CDK5,
CENPV, CFL1, CHD3, CHD4, CHMP1A, CHMP1B, CHMP2A, CHMP5, CHP1, CISD2, CKAP5, CLTA, CLTC, CNN2, CNPY3, COG3, COG4, COMMD3, COPB1, COPB2, COPE, COPG1, COPZ1, CPNE1, CPNE3,
CSNK1A1, CSNK2A2, CTNNB1, CTNND1, DCTN2, DCTN3, DGKQ, DIAPH1, DIDO1, DNM2, DNMBP, DOCK1, DOCK5, DOCK6, DST, DUSP3, DYNC1H1, DYNC1I2, DYNC1LI2, ECSIT, EHD1, EHD4, EIF2B1, EIF2B2, EIF2B3,
EIF2B4, EIF2B5, EIF2D, ELMO3, EPB41L2, EPHA2, EPS8, EPS8L2, EPS8L3, ERGIC1, ERGIC3, ERLIN1, ERLIN2, EXOC1, EXOC2, EXOC3, EXOC4, EXOC5, EXOC6, EXOC7, EXOC8, FGD4, FLNB, FLOT1, FNBP1L,
FRMPD3, GAA, GBF1, GDI2, GIGYF2, GLYR1, GNA11, GNAI1, GNAI2, GNAI3, GNAS, GNB1, GOLIM4, GOLPH3, GOPC, GOSR1, GOSR2, GPRC5A, GRB2, GRIPAP1, GSK3B, HCFC1, HGS, HLA-C, HOOK1,
HSPA1B, HTT, ILKAP, IPCEF1, IQGAP1, IQGAP2, IQGAP3, IST1, JAK1, KIF1A, KIF20B, KIF2A, KIF4A, KIF5B, KIFC1, KLC1, KLC2, KLC4, LAMP1, LGMN, LGR5, LIN7C, LMO7, LRCH4, LRP10,
MAD2L1, MAP2K3, MAP2K4, MAPK1, MAPK14, MAPK3, MAPK7, MAPK8, MAPK8IP3, MAPKAPK3, MAPRE1, MARK2, MCM2, MOSPD2, MTOR, MVP, MYH9, MYO7B, MYOF, NAPG, NCAPG, NIBAN2, NRAS, NRBP1, NSF,
NSMCE3, NUDC, NUP50, OSBP, OSBPL10, PDCD4, PDCD6, PDCD6IP, PDS5A, PDS5B, PGAM5, PHB1, PHB2, PIK3C2B, PIK3R1, PIN1, PITPNA, PITPNB, PKN2, PLA2G4A, PLA2G4B, PLEC, PLEK2, PLEKHA2, PLEKHA5,
PLEKHA7, PLEKHF2, PLEKHG3, PLEKHH1, PLIN3, PLS1, PPM1A, PPP1CA, PPP1CB, PPP1R7, PPP1R9B, PPP2CA, PPP4R3A, PPP5C, PRAF2, PRKAB1, PRKAG1, PRKAR2A, PRKCD, PRKDC, PSEN1, PTK2, PTP4A1, PTPN1, RAB10,
RAB11B, RAB13, RAB14, RAB17, RAB18, RAB19, RAB1A, RAB21, RAB23, RAB2A, RAB33B, RAB35, RAB3GAP1, RAB43, RAB5A, RAB5B, RAB5C, RAB6A, RAB7A, RAB8A, RAB9A, RABAC1, RABEP1, RABL3, RABL6,
RAC1, RACGAP1, RACK1, RALA, RALB, RAN, RANBP1, RANBP17, RANGAP1, RAP1A, RAP1GDS1, RAP2B, RAPGEF4, RASL11A, RBX1, RHEB, RHOA, RHOT1, RHOT2, RIF1, RIMS1, RINT1, RMND1, RPS6KA5, RRAS2,
RSF1, RSU1, RTN3, SACM1L, SAR1A, SCAMP1, SCAMP2, SCAMP3, SCARB2, SCFD1, SCFD2, SCP2, SDF4, SEC22B, SEC23A, SEC31A, SEC61A1, SEC61B, SEL1L, SEPTIN10, SEPTIN11, SEPTIN14, SEPTIN2, SEPTIN7, SEPTIN8,
SEPTIN9, SFT2D3, SGK3, SHB, SIGMAR1, SKP1, SLC25A33, SLC30A9, SMAD2, SMAD4, SMC1A, SMC2, SMC3, SMC4, SNAP23, SNF8, SNPH, SNX1, SNX12, SNX13, SNX14, SNX2, SNX3, SNX4, SNX5,
SPECC1L, SPTBN1, STAG1, STAM, STAMBPL1, STARD10, STARD5, STAT1, STAT3, STEAP3, STOML2, STX12, STX16, STX17, STX18, STX3, STX4, STX5, STXBP2, STXBP3, SWAP70, SYK, SYNE2, SYNJ2BP, TAGLN2,
TAP1, TAP2, TBC1D4, TEC, TFRC, TJP1, TJP2, TLN1, TLN2, TM9SF1, TMED10, TNFAIP8, TOM1, TP53BP2, TPX2, TRAPPC3, TRAPPC4, TRIM24, TRIM28, TRRAP, TXLNA, TXLNG, UCHL3, UHRF1, ULK3,
UNC93B1, URGCP, USE1, USH1C, USP8, USP9X, VAC14, VAMP3, VAMP7, VAMP8, VAPA, VAPB, VASP, VAV2, VIPAS39, VPS16, VPS18, VPS25, VPS26A, VPS28, VPS29, VPS33A, VPS33B, VPS35, VPS36,
VPS37B, VPS4A, VPS4B, VPS51, VTA1, VTI1A, WASF2, WASHC2A, WASL, XPO4, XPO7, XPOT, ZFPL1, ZFYVE1, ZW10, ZWILCH, ZWINT

Gene set: DGKK
diacylglycerol kinase, kappa. The protein encoded by this gene is an enzyme that phosphorylates diacylglycerol, converting it to phosphatidic acid. The encoded protein is a membrane protein and is inhibited by hydrogen peroxide. Variations in this gene have been associated with hypospadias. [provided by RefSeq, Mar 2011] (NCBI Entrez Gene Database, 139189)
Link: http://www.ncbi.nlm.nih.gov/gene/139189
